Phenotype: decreased transitional stage B cell number
Species: Mus musculus
Database: Mouse Genome Informatics, Mammalian Phenotype annotations of single-gene genotypes
Description: reduced number of immature B cells of an intermediate stage between the pre-B cell stage and the mature naive stage; transitional B cells express surface immunoglobulin, and are subject to the process of B cell selection
Identifier: MP:0008190
Synonyms: decreased transitional B cell number; decreased transitional stage B lymphocyte number; decreased transitional stage B-cell number
Parent terms: is a abnormal transitional stage B cell morphology; is a decreased immature B cell number
Child terms with annotated genes: absent transitional stage B cells (1); decreased transitional stage T1 B cell number (16); decreased transitional stage T2 B cell number (18); decreased transitional stage T3 B cell number (3)

Genes whose perturbation gives this phenotype (29):
- Fas (Fas cell surface death receptor): Fas<lpr>/Fas<lpr> PMID:17073941
- Zbtb1 (zinc finger and BTB domain containing 1): Zbtb1<m1Btlr>/Zbtb1<m1Btlr> PMID:22201126
- Dsg3 (desmoglein 3): Dsg3<sqk>/Dsg3<sqk> PMID:25542773
- St6gal1 (beta galactoside alpha 2,6 sialyltransferase 1): St6gal1<tm1Jxm>/St6gal1<tm1Jxm> PMID:18354178
- Tnfsf13b (tumor necrosis factor (ligand) superfamily, member 13b): Tnfsf13b<tm1Msc>/Tnfsf13b<tm1Msc> PMID:18624351
- Atp11c (ATPase, class VI, type 11C): Atp11c<m1Btlr>/Y PMID:21423172
- Sh2d1a (SH2 domain containing 1A): Sh2d1a<tm1Cpt>/Sh2d1a<tm1Cpt> PMID:15749842
- Pdia6 (protein disulfide isomerase associated 6): Pdia6<em1Btlr>/Pdia6<m1Btlr> PMID:31985756
- Ighm (immunoglobulin heavy constant mu): Ighm<tm1.1(IGH-2)Cog>/Ighm<tm1.1(IGH-2)Cog> PMID:20133609
- Lyn (Lyn proto-oncogene, Src family tyrosine kinase): Lyn<tm1Sor>/Lyn<tm1Sor> PMID:19150426; Lyn<mld4>/Lyn<mld4> PMID:19201855; Lyn<tm1Ard>/Lyn<tm1Ard> PMID:19201855; 1 more
- Paxx (non-homologous end joining factor): Paxx<em1Spj>/Paxx<em1Spj> PMID:27798842
- Sh3bp2 (SH3-domain binding protein 2): Sh3bp2<tm1Rtpl>/Sh3bp2<tm1Rtpl> PMID:17283041
- Arid3a (AT-rich interaction domain 3A): Arid3a<tm1Pwt>/Arid3a<tm1Pwt> PMID:21199920
- Plcg2 (phospholipase C, gamma 2): Plcg2<Ali5>/Plcg2<Ali5> PMID:15845450
- Erg (ETS transcription factor): Erg<mld2>/Erg<+> PMID:18500345
- Btk (Bruton agammaglobulinemia tyrosine kinase): Btk<xid>/Btk<xid> PMID:17105816
- Syk (spleen tyrosine kinase): Syk<tm2.1(ZAP70)Fkfr>/Syk<tm2.1(ZAP70)Fkfr> PMID:22728826
- Igh (immunoglobulin heavy chain complex): Igh<tm2.1Hws>/Igh<tm2.1Hws> PMID:16754718; Igh<tm1.2Rsky>/Igh<tm1.2Rsky> PMID:17420268; Igh<tm2.1Hws>/Igh<tm2.1Hws> PMID:19050258; 1 more
- Cd22 (CD22 antigen): Cd22<tm3Lnit>/Cd22<tm3Lnit> PMID:23836650
- Blnk (B cell linker): Blnk<tm1Dkit>/Blnk<tm1Dkit> PMID:16481047
- Lrrc8a (leucine rich repeat containing 8A VRAC subunit A): Lrrc8a<tm1.1Geha>/Lrrc8a<tm1.1Geha> PMID:24752297
- Fnip1 (folliculin interacting protein 1): Fnip1<Gt(RRM154)Byg>/Fnip1<Gt(RRM154)Byg> PMID:22709692; Fnip1<tm1.2Baba>/Fnip1<tm1.2Baba> PMID:22709692
- Cd79b (CD79B antigen): Cd79b<tm2.1Mnz>/Cd79b<tm2.1Mnz> PMID:11136817
- Igh-J (immunoglobulin heavy chain, joining region): Igh-J<tm1.1Lave>/Igh-J<+> PMID:20018688; Igh-J<tm1.1Lave>/Igh-J<tm1.1Lave> PMID:20018688
- Npy1r (neuropeptide Y receptor Y1): Npy1r<tm1.1Wpg>/Npy1r<tm1.1Wpg> PMID:16330815
- Nfkb2 (nuclear factor of kappa light polypeptide gene enhancer in B cells 2, p49/p100): Nfkb2<Lym1>/Nfkb2<Lym1> PMID:18025196
- Bach2 (BTB and CNC homology, basic leucine zipper transcription factor 2): Bach2<tm1b(EUCOMM)Wtsi>/Bach2<tm1b(EUCOMM)Wtsi>
- Bmal1 (basic helix-loop-helix ARNT like 1): Bmal1<tm1Bra>/Bmal1<tm1Bra> PMID:16925591
- Lta (lymphotoxin A): Lta<hlb382>/Lta<hlb382> PMID:18384745

Further genes annotated to more specific terms (19):
- Adgrg3 (adhesion G protein-coupled receptor G3)
- Akap13 (A kinase anchor protein 13)
- Arpc1b (actin related protein 2/3 complex, subunit 1B)
- Bcl3 (B cell leukemia/lymphoma 3)
- Card11 (caspase recruitment domain family, member 11)
- Cog6 (component of oligomeric golgi complex 6)
- Cttnbp2 (cortactin binding protein 2)
- Duoxa2 (dual oxidase maturation factor 2)
- Gmds (GDP-mannose 4, 6-dehydratase)
- Hax1 (HCLS1 associated X-1)
- Kdelr1 (KDEL (Lys-Asp-Glu-Leu) endoplasmic reticulum protein retention receptor 1)
- Map3k14 (mitogen-activated protein kinase kinase kinase 14)
- Mtor (mechanistic target of rapamycin kinase)
- Nfkbia (nuclear factor of kappa light polypeptide gene enhancer in B cells inhibitor, alpha)
- Pepd (peptidase D)
- Son (Son DNA binding protein)
- Spns2 (SPNS lysolipid transporter 2, sphingosine-1-phosphate)
- Sppl2a (signal peptide peptidase like 2A)
- Tnfrsf13c (tumor necrosis factor receptor superfamily, member 13c)
